Organism: Mus musculus
Source: miEAA, miRPathDB GO Biological process mature

microRNAs (1):
- mmu-miR-2861

microRNA set: nucleotide phosphorylation
